# glutamate receptor activity (GO:0008066)

Organism: Caenorhabditis elegans
Source: WormEnrichr library GO Molecular Function GeneRIF
Set type: genes linked to the term through PubMed papers that mention both

Genes (15):
- rab-6.2 (Ras-related protein rab-6.2)
- dop-2 (Dopamine receptor 2)
- glr-2 (Glutamate receptor 2)
- dnj-17 (DnaJ homolog subfamily C member 21)
- npr-9 (Galanin-like G-protein coupled receptor npr-9)
- usp-46 (Ubiquitin carboxyl-terminal hydrolase 46)
- uev-1 (Ubiquitin-conjugating enzyme E2 )
- uaf-1 (Splicing factor U2AF 65 kDa subunit)
- unc-7 (Innexin;Innexin unc-7)
- cdk-5 (Cyclin-dependent-like kinase 5)
- cand-1 (Cullin-associated NEDD8-dissociated protein 1)
- magi-1 (Guanylate kinase;Membrane-associated guanylate kinase, WW and PDZ domain-containing protein 2;PDZ domain-containing protein)
- cmk-1 (Calcium/calmodulin-dependent protein kinase type 1)
- glr-1 (Glutamate receptor 1)
- swip-10 (Metallo-beta-lactamase domain-containing protein 1)
